Disease: arthrogryposis, renal dysfunction, and cholestasis 1
Species: Saccharomyces cerevisiae S288C
Database: Alliance of Genome Resources disease annotations
Description: An arthrogryposis, renal dysfunction, and cholestasis that has material basis in homozygous or compound heterozygous mutation in VPS33B on 15q26.1.
Identifier: DOID:0111353
Synonyms: ARCS1; biliary malformation with renal tubular insufficiency; cholestatic jaundice and renal tubular insufficiency; Lutz-Richner-Landolt syndrome; renal tubular insufficiency, cholestatic jaundice, and multiple congenital anomalies
Parent terms: is a ARC syndrome; is a Jaundice; is a Multiple Abnormalities
Evidence codes: IEA electronic annotation

Associated genes (1):
- VPS33 (tethering complex ATP-binding subunit VPS33): implicated via orthology, IEA based on VPS33B (Hsa)
